Organism: Homo sapiens
Source: Enrichr library Rare Diseases AutoRIF ARCHS4 Predictions
Set type: genes associated with a disease
Resource: https://amp.pharm.mssm.edu/geneshot/

Genes (200):
ADA2 ADAM8 ADGRE2 ADGRE5 ADORA2A ADPRH AKNA AMPD3 AOAH APBB1IP APOBR APOL3 ARAP1 ARHGAP25 ARHGAP27 ARHGAP30 ARHGAP4 ARHGAP45 ARHGEF1 ARID5A ARRB2 BCL3 C5AR1 CCDC88B CCR1
CCR5 CD274 CD37 CD4 CD40 CD48 CD53 CD68 CORO1A CORO7 CSK CTSH CTSS CTSZ CYBA CYTH1 CYTH4 DENND1C DHX58 DOCK2 DUSP2 EFHD2 EHBP1L1 EHD1 ELF4
ELL EMILIN2 FCER1G FCGRT FERMT3 FGD2 FGR FMNL1 GBP2 GMIP GPR132 GPR84 GPSM3 GRAMD1A GRK2 GRN HCK HCLS1 HELZ2 HLA-A HLA-B HLA-DMB HLA-DPB1 HLA-DRB1 HLA-E
ICAM1 IFI30 IFI35 IL10RA IL4R IRF1 IRF5 IRF7 IRF9 ISG20 ITGAX JAK3 KLF13 LAPTM5 LCP1 LCP2 LGALS9 LILRA6 LILRB1 LILRB2 LILRB3 LILRB4 LITAF LSP1 LYN
MAN2B1 MGAT1 MOB3A MOB3C MX2 MYD88 MYO1G MYO9B NCF1 NCF1B NCF1C NCF2 NCKAP1L NFKB1 NFKB2 NFKBIE NINJ1 NLRC5 NOD2 OAS1 OAS2 OGFR OSCAR PARP10 PARP12
PARVG PIK3AP1 PIK3CD PIK3R5 PILRA PIM3 PLCB2 PLEKHO1 PLEKHO2 PPM1M PPP1R18 PRKCD PSD4 PTAFR PTK2B PTPN6 RAC2 RAPGEF1 RASAL3 RASSF5 RELB RHOG RIN3 RNF19B RPS6KA1
RUNX3 SAMSN1 SASH3 SBNO2 SECTM1 SH3BP1 SHFL SIGLEC1 SIGLEC9 SIPA1 SIRPA SLAMF1 SLAMF7 SLC15A3 SLC43A2 SMAP2 SOCS1 SPI1 SQOR STAT5A STAT6 STX11 STXBP2 SUN2 SUSD6
TAP1 TBXAS1 TCIRG1 TFEB THEMIS2 TICAM1 TLR2 TNFAIP2 TNFAIP8 TNFRSF14 TNFRSF1B TNIP1 TOM1 TRAF1 TRIM22 TYK2 TYMP TYROBP UNC93B1 VASP VAV1 VSIR WAS WIPF1 ZC3H12A

Gene set: Myasthenia gravis
